Cephalophorus ogilbyi: curated Gene Ontology annotations
Source: UniProt-GOA
Evidence codes: ISS sequence or structural similarity

mitochondrial inner membrane (cellular component, GO:0005743)
- MT-CYB (Cytochrome b): located in, ISS
